Organism: Arabidopsis thaliana
Source: Gene Ontology annotations
Aspect: biological process
Evidence codes: IDA direct assay

Genes annotated directly (1):
- FBR12 (Eukaryotic translation initiation factor 5A-1 (eIF-5A 1) protein): acts upstream of or within, IDA PMID:18633122

Further genes annotated to more specific terms (86):
- AT1G58848 (Disease resistance protein (CC-NBS-LRR class) family)
- AT1G59218 (Disease resistance protein (CC-NBS-LRR class) family)
- AT3G26470 (Powdery mildew resistance protein, RPW8 domain-containing protein)
- AT3G44670 (Disease resistance protein (TIR-NBS-LRR class) family)
- AT3G48080 (alpha/beta-Hydrolases superfamily protein)
- AT5G10530 (Concanavalin A-like lectin protein kinase family protein)
- AT5G35450 (Disease resistance protein (CC-NBS-LRR class) family)
- AT5G48620 (Disease resistance protein (CC-NBS-LRR class) family)
- AT5G65600 (Concanavalin A-like lectin protein kinase family protein)
- BAK1 (BRI1-associated receptor kinase)
- BCS1 (cytochrome BC1 synthesi)
- BIR1 (BAK1-interacting receptor-like kinase 1)
- BZO2H1 (bZIP transcription factor family protein)
- CAD1
- CEP1 (Cysteine proteinases superfamily protein)
- CNGC4 (cyclic nucleotide-gated cation channel 4)
- CPR5 (CPR5 protein)
- CRH1 (Histidine kinase-, DNA gyrase B-, and HSP90-like ATPase family protein)
- CRK10 (cysteine-rich RLK (RECEPTOR-like protein kinase) 10)
- CRK11 (cysteine-rich RLK (RECEPTOR-like protein kinase) 11)
- CRK12 (cysteine-rich RLK (RECEPTOR-like protein kinase) 12)
- CRK13 (cysteine-rich RLK (RECEPTOR-like protein kinase) 13)
- CRK14 (cysteine-rich RECEPTOR-like kinase)
- CRK15 (cysteine-rich RECEPTOR-like kinase)
- CRK16 (cysteine-rich RLK (RECEPTOR-like protein kinase) 16)
- CRK18 (cysteine-rich RLK (RECEPTOR-like protein kinase) 18)
- CRK19 (cysteine-rich RLK (RECEPTOR-like protein kinase) 19)
- CRK20 (cysteine-rich RLK (RECEPTOR-like protein kinase) 20)
- CRK21 (cysteine-rich RLK (RECEPTOR-like protein kinase) 21)
- CRK22 (cysteine-rich RLK (RECEPTOR-like protein kinase) 22)
- CRK23 (cysteine-rich RLK (RECEPTOR-like protein kinase) 23)
- CRK24 (cysteine-rich RLK (RECEPTOR-like protein kinase) 24)
- CRK25 (cysteine-rich RLK (RECEPTOR-like protein kinase) 25)
- CRK28 (cysteine-rich RLK (RECEPTOR-like protein kinase) 28)
- CRK29 (cysteine-rich RLK (RECEPTOR-like protein kinase) 29)
- CRK30 (cysteine-rich RLK (RECEPTOR-like protein kinase) 30)
- CRK31 (cysteine-rich RLK (RECEPTOR-like protein kinase) 31)
- CRK32 (cysteine-rich RLK (RECEPTOR-like protein kinase) 32)
- CRK33 (cysteine-rich RLK (RECEPTOR-like protein kinase) 33)
- CRK34 (cysteine-rich RLK (RECEPTOR-like protein kinase) 34)
- CRK4 (cysteine-rich RLK (RECEPTOR-like protein kinase) 4)
- CRK5 (cysteine-rich RLK (RECEPTOR-like protein kinase) 5)
- CRK6 (cysteine-rich RLK (RECEPTOR-like protein kinase) 6)
- CRK7 (cysteine-rich RLK (RECEPTOR-like protein kinase) 7)
- CRK8 (cysteine-rich RECEPTOR-like kinase)
- CRT1 (compromized recognition of TCV 1)
- CRT3 (calreticulin 3)
- DELTA-OAT (ornithine-delta-aminotransferase)
- DND1 (Cyclic nucleotide-regulated ion channel family protein)
- EBS1 (EMS-MUTAGENIZED BRI1 SUPPRESSOR 1)
- EDS1 (alpha/beta-Hydrolases superfamily protein)
- EFR (EF-TU receptor)
- EMB1290 (cysteine-rich receptor-like protein kinase 17)
- EP3 (homolog of carrot EP3-3 chitinase)
- EPC1 (Nucleotide-diphospho-sugar transferases superfamily protein)
- FMO1 (flavin-dependent monooxygenase 1)
- LAZ5 (Disease resistance protein (TIR-NBS-LRR class) family)
- LSD1 (LSD1 zinc finger family protein)
- MKK5 (MAP kinase kinase 5)
- MYB30 (myb domain protein 30)
- NAC089 (NAC domain containing protein 89)
- NDR1 (Late embryogenesis abundant (LEA) hydroxyproline-rich glycoprotein family)
- NLA (SPX (SYG1/Pho81/XPR1) domain-containing protein)
- NPR3 (NPR1-like protein 3)
- NPR4 (NPR1-like protein 4)
- NSL1 (MAC/Perforin domain-containing protein)
- NUDT7 (MutT/nudix family protein)
- PAD4 (alpha/beta-Hydrolases superfamily protein)
- PBS2 (cysteine and histidine-rich domain-containing protein RAR1)
- PEN3
- PLA2A (phospholipase A 2A)
- RBP-DR1 (RNA-binding protein-defense related 1)
- RIN13 (RPM1 interacting protein 13)
- RIN4 (RPM1 interacting protein 4)
- RPM1 (NB-ARC domain-containing disease resistance protein)
- RPP13 (NB-ARC domain-containing disease resistance protein)
- RPP8 (Disease resistance protein (CC-NBS-LRR class) family)
- RPS2
- RPS4 (Disease resistance protein (TIR-NBS-LRR class) family)
- RPS5 (Disease resistance protein (CC-NBS-LRR class) family)
- RRS1 (Disease resistance protein (TIR-NBS-LRR class))
- SAG101 (senescence-associated gene 101)
- SAG12 (senescence-associated gene 12)
- SERK4 (somatic embryogenesis receptor-like kinase 4)
- SERK5 (somatic embryogenesis receptor-like kinase 5)
- SHM1 (serine transhydroxymethyltransferase 1)

GO term: symbiont-induced defense-related programmed cell death
Cell death resulting from activation of endogenous cellular processes after interaction with a symbiont (defined as the smaller of two, or more, organisms engaged in symbiosis, a close interaction encompassing mutualism through parasitism). This can be triggered by direct interaction with the organism, for example, contact with penetrating hyphae of a fungus; or an indirect interaction such as symbiont-secreted molecules.
Identifier: GO:0034050
Synonyms: host programmed cell death induced by symbiont; programmed cell death induced by symbiont
Parent terms: is a programmed cell death; is a defense response to symbiont
Child terms with annotated genes: plant-type hypersensitive response (86)
